mmu-miR-6989-5p
Mus musculus, DIANA-TarBase v9

Targets supported by HITS-CLIP (5):
Gatad2a, Lbr, Rabgef1, Rest, Scd2
